GO term: NADH dehydrogenase complex assembly
Species: Rattus norvegicus
Database: Gene Ontology annotations
Description: The aggregation, arrangement and bonding together of a set of components to form an NADH dehydrogenase complex.
Identifier: GO:0010257
Parent terms: is a protein-containing complex assembly
Child terms with annotated genes: mitochondrial respiratory chain complex I assembly (40)
Aspect: biological process
Evidence codes: ISO sequence orthology

Genes annotated directly (1):
- Ndufaf4 (NADH:ubiquinone oxidoreductase complex assembly factor 4): acts upstream of or within, ISO

Further genes annotated to more specific terms (39):
Ndufaf6, Ndufs1, Tmem126b, Ndufaf3, Ndufs4, Dmac1, Tmem70, Ndufs3, Ndufaf2, Bcs1l, Mief1, Ndufa13, Ecsit, Ndufs8, mt-Nd1, Ndufaf5, Ndufa6, mt-Nd2, Ndufaf7, Tmem126a, Oxa1l, Nubpl, Ndufs7, Timmdc1, mt-Nd4,
Ndufs5, Ndufc2, Foxred1, Timm21, Ndufs2, Tmem186, mt-Nd5, Ndufaf1, Ndufs6, Lyrm2, mt-Nd6, Ndufaf8, Dmac2, Acad9
